extracellular exosome assembly
Homo sapiens, Gene Ontology annotations

The aggregation, arrangement and bonding together of a set of components to form an extracellular vesicular exosome, a membrane-bounded vesicle that is released into the extracellular region by fusion of the limiting endosomal membrane of a multivesicular body with the plasma membrane. Exosomes are defined by their size, which generally ranges from 30 nm to 100 nm.

Identifier: GO:0071971
Synonyms: extracellular vesicular exosome assembly
Parent terms: is a vesicle organization; is a organelle assembly; part of extracellular exosome biogenesis
Aspect: biological process
Evidence codes: IDA direct assay

Genes annotated directly (1):
- CD34 (CD34 molecule): involved in, IDA PMID:21835908
